Determination of Left/Right Asymmetry in Lateral Mesoderm (GO:0003140)
Homo sapiens, Enrichr library GO Biological Process 2026

Set type: genes annotated to a Gene Ontology biological process
Resource: http://www.geneontology.org/

Genes (9):
FOXH1, NODAL, SHH, CITED2, NCLN, SMO, NOMO3, DAND5, SMAD2
